Organism: Homo sapiens
Source: miEAA, miRPathDB GO Biological process mature

microRNAs (3):
hsa-miR-146a-5p hsa-miR-155-5p hsa-miR-34a-5p

microRNA set: positive regulation of cytokine-mediated signaling pathway
